mitotic intra-S DNA damage checkpoint signaling
Bos taurus, Gene Ontology annotations

A mitotic cell cycle checkpoint that slows DNA synthesis in response to DNA damage by the prevention of new origin firing and the stabilization of slow replication fork progression.

Identifier: GO:0031573
Synonyms: intra-S DNA damage checkpoint; mitotic intra-S DNA damage checkpoint; signal transduction involved in intra-S DNA damage checkpoint
Parent terms: is a mitotic DNA damage checkpoint signaling
Aspect: biological process
Evidence codes: IBA biological aspect of ancestor; IEA electronic annotation; ISS sequence or structural similarity

Genes annotated directly (3):
- RAD9B (RAD9 checkpoint clamp component B): involved in, IBA
- FANCD2 (FA complementation group D2): involved in, IBA
- TIPIN (TIMELESS interacting protein): involved in, ISS

Genes annotated directly: involved in, IEA (5):
ATF2 CHEK2 NEK11 RAD17 TIMELESS
